Organism: Candida albicans SC5314
Source: Gene Ontology annotations
Aspect: biological process
Evidence codes: IGI genetic interaction; IMP mutant phenotype

Genes annotated directly (5):
- ASC1 (40S ribosomal protein RACK1): acts upstream of or within, IMP PMID:21221944
- AHR1 (Zn(II)2Cys6 transcription factor AHR1): acts upstream of or within, IGI with SGD:S000000911 PMID:21315072
- CDC14 (phosphoprotein phosphatase): acts upstream of or within, IMP PMID:16507592
- HSL1 (protein kinase): acts upstream of or within, IMP PMID:15659158
- GAL10 (bifunctional UDP-glucose 4-epimerase/aldose 1-epimerase): acts upstream of or within, IMP PMID:17178245

GO term: invasive growth in response to glucose limitation
A growth pattern exhibited by budding haploid cells under certain growth conditions, in which cells retain the typical axial budding pattern of haploids, but become elongated and fail to separate after division; during growth on a solid substrate, this results in penetration of cells into the agar medium. An example of this process is found in Saccharomyces cerevisiae.
Identifier: GO:0001403
Parent terms: is a invasive filamentous growth
